Organism: Mus musculus
Source: MSigDB 2026.2.Mm, GO cellular component

Members (1152):
Ttll10, Grxcr1, Mphosph9, Mapk1, Cd24a, Ttll6, Grhl3, Cdk10, Prkci, Cep126, Adora1, Dynlt2b, Arrb1, Pogz, Tle6, Tgfbr1, Mapt, Tedc2, Slc26a8, Cyb5d1, Slc24a1, Ccdc17, Cimip2c, Dcdc2c, Cimip1,
Sema4d, Ano10, Met, Septin10, Cps1, Cc2d2b, Il4i1, Rab11fip3, Nme8, Lyar, Dis3l, Drd5, Gucy2e, Pde4c, Stk36, Fank1, Mpc1, Catsper1, Ncapd2, Myoc, Dlg5, Cep63, Cfap95, Tpgs1, Gpr45,
Iqcb1, Ssxb8, Nedd9, Havcr1, Tekt3, Rom1, Mapre1, Chrna3, Psmb7, Magi2, Prkar2b, Tomm20, Ccdc34, Dnah17, Rpap2, Ano2, Prkar2a, Akt3, Cfap43, Tchp, Bbs5, Klhl4, Dnah7b, Ctnna1, Bloc1s6,
Tuba4a, Tssk4, Catsperg1, Map1a, Tedc1, Ak7, Pramel1, Cetn2, Cfap91, Drd2, Fscb, Arl2bp, Septin6, Cngb1, Cfap57, Igf1r, Ak1, Abca4, Rab15, Tuba1c, Catsperz, Rabep2, Cabyr, Slc26a6, Kif17,
Rho, Klc2, Egfr, Dnai2, Mroh2b, Ubxn10, Rp2, Atp6v0a2, Cfap251, Huwe1, Cdk2, Kifap3, Clpsl2, Znrf1, Spa17, Pde6a, Pafah1b1, Tektip1, Dzip1, Pkd2, Ssxb14, Arl13b, Cpap, Pcdh15, Map1lc3b,
Stard10, Kif3a, Sstr3, Ahi1, Axdnd1, Ush1c, Spag6l, Prom2, Kif5c, Ccdc172, Pqbp1, Adcy6, Morn5, Cfap276, Gpr88, Impg1, Pgam1, Ift70a2, Cox6b1, Ruvbl1, Rsph6a, Saxo4, Rpgr, Abcb6, Wdr19,
Tmem138, Best2, Atp1a1, Kcnf1, Mapk15, Dynll1, Tbc1d30, Vars1, Adamts20, Ambra1, Srpk2, Tex12, Myof, Tuba1a, Atp2b2, Gprc5c, Ppp2r3d, Entr1, Gnat2, Scnn1a, Atp2b4, Poc1b, Bbs10, Cyb5r3, Spag8,
Adcy5, Psmb4, Prkd3, Rsph14, Rnf38, Npr2, Dnah8, Gnat1, Cabs1, Mosmo, Inha, Ehd3, Bbs12, Cfap107, Slc1a5, Ssxb1, Cep131, Ndufb11, Cfap206, Camsap1, Ttll9, Ldha, Kif19b, Ddb1, Klc1,
Ckap2, Gas8, Efcab6, Txndc15, Mdm2, Dnah9, Efhb, Dctn3, Luzp1, Adcy3, Gnat3, Kif2a, Tbc1d7, Pola2, Hnf1a, Pde1a, Disc1, Cby1, Hsd3b4, Haus7, Mrgprf, Cabcoco1, Nme5, Spef1, Ak8,
Intu, Cngb3, Bmp2, Adrb2, Gpi1, Sag, 2900026A02Rik, Ptch2, Iqce, Atp8a2, Rsph4a, Fhdc1, Cacna1c, Mlf1, Bag3, Afg3l2, Camsap2, Ttll4, Rilp, Cfap52, Ift20, Taf8, Ccdc39, Cep152, Pde6d,
Rsph9, Ift25, Wbp2nl, Rp1l1, Atoh7, Ccdc181, Septin2, Nubp2, Semg1, Tmem80, Bbs1, Ift22, Ift56, Ckap5, Rab6b, Cibar1, Cnga3, Invs, Tmem232, Rab11fip4, Ift122, Ssxb5, Ppp4r4, Usp26, Eppin,
Spef2, Tulp3, Cib2, Hsp90aa1, Tas2r108, Dnaaf11, Rab37, Strc, Lrrc23, Nek2, Sntb2, Ptchd3, Armc9, Nup42, Opn5, Trpv4, Nsf, Nin, Anks6, Tulp2, Tacc3, Cfap74, Atg16l1, Slc2a5, Qrich2,
Cadps2, Mns1, Ribc1, 1700012B09Rik, Utrn, Cfap298, Tubb1, Atg5, Drc3, Pde6b, Gk2, Psmb5, Cys1, Nsun7, Ssx2ip, Mdm1, Pdgfra, Kcnu1, Eprs1, Il10ra, Crocc, Lrrk2, Evc2, Hk1, Cplane2,
Ccdc178, Odf2l, Flacc1, Flad1, Efcab7, Tmem237, Smim27, Mff, Lpar3, Dnai7, S100b, Cdc14a, Dnali1, Cntrl, Kmt5b, Dnal1, Actl7a, Smo, Kcnj10, Wdr11, Marcks, Ccdc13, Slc24a4, Marchf7, Cdkl5,
Cetn4, Ct55, Slco6c1, Dnal4, Ttc23, Stk11, Nphp3, Gpr83, Mme, Elmod3, Myo3b, Arfgef2, Dcdc2a, Wrap73, Cfap144, Notch2, Ctnnb1, Spata33, Opn1mw, Cep89, Cep20, Npffr1, Pten, Htr7, Stat2,
Lztfl1, Map1s, Cep164, Cnbd2, Cfap410, Ldhc, Erich3, Ttll13, Pcdhb22, Rcvrn, Galr3, Txndc8, Tspear, Ccdc103, Cc2d1a, Ipmk, Dapk3, Ncbp2, Dnai1, P2ry1, Phyh, Ssxb9, Cfap68, Pacsin2, Ckap2l,
Akap4, Cfap77, Cfap53, Snap23, Gngt1, Hipk1, Fzd6, Kif5a, C130074G19Rik, Psen2, Rab10, Dnah5, Ift46, Ccdc61, Lrrc45, Dnah2, Tssk3, Plpp3, Exoc8, C2cd3, Septin4, Erc1, Stil, Ssxb3, Dnai4,
Ajm1, Iftap, Acta2, Ank3, Hvcn1, Gnai1, Rilpl2, Phlpp2, Slc8a3, Dnah7a, Opn3, Rap1gap2, Chrm2, Tulp1, Ttc21b, Cimip4, Pdc, Map4k5, Spata19, Septin7, Kncn, Tppp2, Prpf6, Ran, Atg7,
Kif3b, Dnah11, Stx3, Arl2, Spmip8, Lrpprc, Catspere2, Csnk1d, Cav1, Mak, Pgk2, Cspp1, Catsper2, Atp5pf, Tmem107, Ccdc40, Rsph1, Arl6, Ppp2r5e, Cdk5rap2, B9d1, Bbs2, Mark4, Rilpl1, Ccr6,
Katnip, Tekt2, Cnga4, Lyzl6, Hsd3b2, Atxn10, Sting1, Exoc7, Ropn1l, Cep68, Saxo2, Pcdhb16, Naa12, Dctn1, Hspd1, Saxo1, Cep104, Pcm1, Rpgrip1, Rsl1d1, Tacr3, Bbs4, Nme7, Fan1, Ceacam1,
Dnah14, Pkd1l1, Gpr161, Map4, Cimap1a, Wdpcp, Pskh1, Prcd, Atp5f1d, Spag5, Camsap3, Ush1g, Pde1c, Catsper4, Ofd1, Nmur1, Wdr54, Gle1, Map2k2, Syne2, Enkur, Spaca3, Inpp5e, Cimap3, Pkhd1,
Usp9x, Cltc, Tmem262, Pcnt, Ift74, Vcan, Oaz3, Gstm5, Pmm2, Epb41l3, Pik3r4, Hsd3b1, Dusp21, 2700049A03Rik, Prkcz, Wdr64, Garin2, Fzd4, Nphp1, Ppp1ca, Kcnq1, Sh3pxd2a, Ift27, Odad3, Traf3ip1,
Sufu, Npy5r, Adcy10, Tekt1, Spaca5, Rapgef4, Fsip1, Iqcg, Ropn1, Myo7a, Tbc1d31, Cntrob, Psmc4, Cfap126, Spata7, Pgr15l, Ttc8, Gm5901, Cep41, Ccdc65, Odad2, Guca1b, Grin2b, Pierce1, Ctsh,
Drd1, Atp1b1, Ace2, Cfap65, Rpap3, Cep83, Tctn1, Hydin, Tmem231, Atp1b3, Kiss1r, Galr2, Dnajb13, Ccdc120, Dync2i2, Hoatz, Cenpf, Rttn, Kif7, Cyrib, Efhc2, Pmfbp1, Vhl, Spag1, Ccdc57,
Ssxa1, Ssxb15, Micall1, Dnai3, Smad3, Macir, Adgrv1, Arl16, Pip4k2a, Cimip6, Cep290, Spmip5, Dynll2, Prlhr, Mapkap1, Park7, Ttll8, Cbl, Vps13a, Nek4, Cep162, Tsga10, Ssna1, Dnah3, Arl13a,
Cox6a1, Rp1, Ppp3r2, Ddx6, Fsip2, Spata6, Adam15, Cep250, Timd2, Tektl1, Irs1, Rd3, Pkd1, Cptp, Psma6, Snrnp200, Ccdc170, Phc1, Cimap1b, Cep43, Pdcl, Dync2i1, Akap9, Tekt5, Tacr1,
Arhgap35, Evi2a, Nek8, Gli2, Mks1, Spata4, Rsph3a, Gucy2f, Cibar2, Tex55, Dzip1l, Gapdhs, Prkacb, Gpr157, Ano3, Kif20b, Ppp3cc, Spaca9, Capn2, Adgb, Ak2, Tekt4, Snap29, Iqcd, Cfap141,
Jade1, Atp1a4, Lrrc46, B9d2, Eml4, Cc2d2a, Plekhb1, Mertk, Akap14, Rac1, Rabl2, Exoc5, Dynlt2a1, Gli3, Exoc2, Nme9, Efcab2, Ttll7, Ccdc81, Ccdc96, Pfkm, Sphk1, Ccdc63, Tub, Ehd1,
Odad4, Psmd10, Nek5, Clxn, Ttll1, Ssxb6, Gpr37l1, Slc24a2, Pkd2l1, Csnk1a1, Grk3, Pkm, App, Mchr1, Togaram2, Nr1h4, Lca5, Catsperg2, Csnk2b, Rabl6, Prkaa1, Tubgcp5, Acly, Prkca, Qrfpr,
Rgs9bp, Mapk3, Grk1, Myrip, Ribc2, Dync2h1, Bub1b, Pacrg, Efhc1, Ptprk, Cask, Cetn3, Rab34, Mapkapk2, Ezr, Htr6, Wdr35, Map2, Nxnl1, Klc4, Hip1, Anxa1, Cfap418, Tssk1, Pdzd7,
Txndc2, Dync2li1, Guca1a, Prkar1a, Rrm1, Flcn, Gnb1, Ttll2, Nubp1, Rgs9, Dusp3, Tubb5, Ptgs1, Dysf, Evc, Smad4, Ift57, Dctn2, Ift172, Abcc3, Pde6h, Cplane1, Ak9, Tbc1d21, Cep78,
Unc119b, Cfap157, Dync1i2, Rab11a, Mxra8, Spice1, Kif5b, Vcp, Dynlt4, Smad7, Akap3, Ppp2r3c, Hyal3, Gnb3, Catsperd, Cerkl, Naa11, Rab6a, Tmem218, Gas2l2, Adamts9, Tsga10ip, Cfap44, Poc1a, Efcab9,
Tubb4a, Cfap58, Cep19, Stag1, Arl3, Adcy9, Aldoa, Ccdc66, Bbs7, Pjvk, Bbs9, Tssk6, Daw1, Ift140, Ttll3, Robo1, Bsg, Hprt1, Fbxw8, Dnah1, Catspere1, Akt1, Prkaa2, Cul3, Grk2,
Sdccag8, Atp5f1a, Ptpn23, Kif9, Bbof1, Abraxas2, Tbc1d32, Vdac2, Tacr2, Tmem216, Sra1, Wdr5, Cfap45, Nek1, Eps15, Rab28, Gucy2d, Dpysl2, Gm12695, Cfap20, Cacna1f, Shank3, Vps37c, Cltb, Mical1,
Ccdc38, Nedd1, Cfap70, Fam161a, Cfap36, Cdk20, Hsd3b5, Gabarap, Dnaaf1, Spmip9, Cip2a, Dnah12, Cep15, Rap1a, Nphp4, Arhgap1, Necab1, Defb1, Hadhb, Sptbn5, Hyls1, Cilk1, Mycbpap, Rrp7a, Odf1,
Fbf1, Tek, Acadm, Cfap221, Drc7, C2cd6, Tbcc, Opn1sw, Spata18, Smad2, Mok, Lrrc56, Togaram1, Pcare, Cdc45, Mars1, Tctn2, Slc26a3, Atp5mg, Nfe2l2, Cluap1, Rab27a, Ttbk2, Hdac6, Tmem249,
Elmod1, Dnaaf2, Slc9b2, Tsc1, Sclt1, Agbl2, Kctd10, Ssxb13, Scnn1g, Timd6, Slc9b1, Pcdh11x, Gpr19, Rsph3b, Topors, Cimip2b, Pawr, Mc4r, Cfap47, Glg1, Slc9c1, Alms1, Acaa2, Cfap96, Gnal,
Lrrc51, Ccdc42, Smad6, Kif27, Haus3, Sqstm1, Oxct2b, Mkks, Pierce2, Arr3, Spata3, Cnga2, Trpv3, Adam32, Slc22a14, Spmip10, Dnaaf4, Psen1, Cdkl1, Kif11, Atf3, Cdhr1, Cfap161, Vps37a, Prph2,
Spag17, Ctnnd1, Pdia6, Slirp, Whrn, Tubgcp2, Brwd1, Ush2a, Rpgrip1l, Jazf1, Dydc1, Fuz, Cnga1, Tcte1, Ttll11, Cfap300, Ift81, Ndufs3, Cct2, Dld, Ptch1, Map1b, Tubb2a, Abracl, Umod,
Pde6g, Tuba1b, Ssxb16, Ccdc146, Clcn4, Anks3, Ace, Cd52, Crb1, Usp48, Gnb5, Cst11, Cfap100, Fam149b, Ccdc50, Spmip6, Npy2r, Kif19a, Daam1, Tcea2, Ocrl, Cdh23, Prkaca, Dnah10, Odad1,
Sel1l2, Cep128, Aaas, Cimip2a, Mcm2, Hmgb2, Tmem67, Tcp11x2, Sntn, Gli1, Sord, Abhd2, Cby3, Zmynd12, Pde6c, Ccdc113, Scamp2, Rab23, Bcl3, Calcr, Ift43, Ulk4, Ift70b, Slain2, Sfn,
Ruvbl2, Inpp5b, Cimip5, Cfap210, Slc2a2, Wdr90, D630045J12Rik, Ankmy2, Lyzl4, Ssbp1, Spag6, Spag16, Drc1, Cfap119, Irgc, Smg6, Pdpk1, Cfap54, Naxe, Tas2r136, Tubg1, Calm1, Hif1a, Braf, Kif23,
Cep350, Fhad1, Cep170, Agbl4, Gnai3, Ttc29, Tubb2b, Tas2r120, Cep72, Lca5l, Nherf1, Tapt1, Dnhd1, Ccsap, Gnai2, Ccdc68, Ppid, Prom1, Hsd3b6, Tubb4b, Cfap73, Map2k1, Rab8a, Pttg1, Cfap90,
Psma4, Ttc21a, Ndrg1, Bad, Alpk1, Cdkn1b, Enkd1, Catsperb, Ffar4, Creb1, Nup85, Dnah6, Ift70a1, Timd5, Psme3, Ift52, Cetn1, Atg14, Gabarapl1, Hsd3b3, Odf4, Myo5a, Adh1, Glis2, Nrcam,
Rbm5, Lnpk, Omp, Iqub, Tubb3, Pde4d, Ska1, Ttll5, Bbip1, Septin12, Cep44, Cfap61, Cep295nl, Ccdc14, Gngt2, Rab11fip5, Tbx3, Catsper3, Aurka, Klc3, Atp6v1d, Hras, Prph, Ift80, Spmip11,
Cyld, Pex6, Tmem17, Stoml3, Ift88, Ccdc88a, Odf2, Sugt1, Diablo, Kif12, Wbp11, Dnah7c, Ptk2, Cfap69, Agtpbp1, Cep192, Septin9, Ssxb10, Eno4, Fam184a, Nme3, Clns1a, Shank2, Tiam1, Tubd1,
Tcp11, Eml5

Gene set: GOCC_CILIUM
cilium
Exact source: GO:0005929
